PMC5742522-peerj-05-4214-s005.xlsx-Sheet1-Strabismic Medial Rectus MR Vs Donor MR NR3C2
Homo sapiens, Enrichr library Rummagene transcription factors

Study: PMC5742522
Set type: gene sets mined from supplementary tables of open-access papers
Resource: https://rummagene.com/

Genes (406):
EP300, PDGFA, HDAC5, EGFR, MUSK, FAS, IL10, ADCYAP1R1, BLK, CAV3, FER, IGFBP3, KIT, MAPK3, IL12A, IFNA8, FGF9, IL9, LINC02210-CRHR1, NR1I2, GDNF, EPHA5, IFNA21, TGFB3, CREB1,
HSPB1, DLL1, MAPK14, LEFTY2, CX3CR1, CSF1R, BMP5, CRP, EPHB4, IL4, FRS3, PRKAA1, CHRM2, IFNA5, ROR1, NRG2, MAGED1, SLIT2, CAMK2G, NTN1, GFRA1, FGF2, IGF2R, IL21, EPHA7,
HDAC4, ROR2, CXCL2, GMFG, MB, EPHA1, TFG, FGFR4, NOG, BTK, IFNA7, TNNT3, TNFSF12, GDF2, BDNF, DVL3, MAPK8, NRCAM, IL10RA, HCRT, MYOT, BMP6, PDK4, TYK2, TXLNA,
ARTN, NTF4, UTRN, ADIPOQ, NTRK1, FRK, SERPINA3, EFNB1, TIMP2, ACTN3, LYN, ERBB3, TNFSF8, NOS2, TNNI2, EPHA4, STAT2, PDGFRB, FOXO3, MYOD1, GALR1, RET, IFNA16, SLC2A4, IL1RN,
NTSR1, SOD1, CASP3, DAG1, DLG4, DMD, CCN2, LTB, IL1R1, KDR, CAPN3, TACR1, PTK2, NFKB1, NRG1, IFNA17, MYF6, IL17C, IKBKB, TEK, TP53, FOXO1, TNFSF13, MYF5, TNFSF11,
LMNA, CXCL3, OLIG2, LTK, FRS2, IL1A, IGF1, CXCL1, LIF, PPP3CA, IGF1R, MAP2, NPFF, BMP8B, MAPK1, FGF4, CSF2, CSF1, NTF3, EPHA2, S100A6, TNNC1, NEUROG1, LCK, IL25,
CRHR1, INHBA, RPS6KB1, FGR, MATK, GFRA3, ROS1, ADORA2A, IL6ST, NRG4, IL13, FASLG, EPHB2, IL23A, IL24, ERBB2, ACHE, FGFR3, MT3, FGFR1, SOX8, TNFSF4, VEGFD, TNFSF14, STAT3,
S100B, HK2, DYSF, VCAM1, DDR1, HCK, BAX, AKT2, C3, FYN, EPHB6, PAX6, IGF2, TTN, NPY2R, GSK3B, GDF5, MSTN, NR2E3, IL18, AGRN, INHA, LIFR, HES1, FES,
IL19, IL22, CSF3, NEUROG2, IL7, DMPK, RYK, THPO, STAT1, GSK3A, TNFSF13B, EGF, PRKAG1, NDP, NEB, JAK3, APP, TIMP1, ROBO1, MET, TNFSF10, IFNA10, TGFA, INSR, MMP1,
SRC, CNTF, DDR2, PTK7, TGFB2, CTNNB1, BMP3, POU4F1, BMP2, ERBB4, IL5, CRYAB, FBXO32, EPHB1, PAX5, DCX, NRP2, ABL2, ADRB2, NGF, IFNA2, ACTA1, CDK5RAP2, MC2R, TEC,
ZAP70, IFNA13, EDN1, IL6R, MYOG, FLT1, TENM1, IL20, KMT2A, EPHB3, SGCA, BMP8A, FLNA, CDK5R1, TIE1, HEY1, MERTK, TNF, VGF, IL15, NELL1, PSPN, IL3, AXL, PRKAG3,
TNFSF12-TNFSF13, HEYL, IFNA6, PPARG, PDGFRA, IL16, RTN4, ADORA1, PTK2B, ABL1, IFNA1, FLT4, MEF2C, VEGFA, NOTCH2, TRO, CS, A2M, GALR2, TNNT1, PAX3, IFNB1, CCKAR, TGFB1, NF1,
TRIM63, CAST, FAM3B, FOS, PTN, IFNA14, NGFR, GFRA2, FUS, ICAM1, DES, SPP1, ASCL1, NTRK3, PTK6, INSRR, PARD3, STAT4, BMP4, GRPR, YES1, PHOX2A, NDN, IGFBP5, MIF,
PTGER2, IL12B, NOTCH1, PAX7, ATP2A1, MST1R, PAFAH1B1, NODAL, PRKAB2, TNK2, LTA, PPARGC1A, BMP7, GRIN1, BEX3, GMFB, ITK, PHOX2B, FGFR2, IL11, GDF9, LEP, NPY1R, CRHR2, BMP1,
IL17B, NTRK2, CBLN1, AKT1, SOX2, SHH, IFNG, DRD2, MMP2, CSK, HEY2, EPHA8, UCN, CXCR4, BCL2, NPFFR2, SRMS, APBB1, FLT3, NRP1, CNTN1, MDK, CAPN2, JAK2, JAK1,
TXK, GPI, CRHBP, TNR, IL17A, APOA1, IL27, ALK, TNK1, SYK, IL1B, IFNA4, MYH2, NEUROD1, POU3F3, CRH, CNTFR, TYRO3, RAC1, NPY, EPHA3, RHOA, MYH1, PNOC, IL2,
CAV1, TH, PPARGC1B, ACVR2B, IL6, MMP9
